# ZXDB (zinc finger X-linked duplicated B)

Organism: Homo sapiens
Source: ChEA3 tissue library, all tissues
Content: genes co-expressed with the factor in samples of this tissue

Co-expressed genes (300):
CPS1, CKAP2P1, GLP2R, RP11-91J3.1, MTNR1A, NPY4R, NPY4R2, PPP1R15B, PDE4D, PZP, TRBV15, TIPARP, ATXN1L, PTP4A1, ICE1, SLC38A2, ZFP91, RP11-631M21.7, SIK1, CH507-42P11.8, MTND5P19, UBQLN1, PLK2, KLHL10, STK26,
SMAD6, CDKN1B, ZNF831, ZXDA, RBM15, EEIG2, MAP7, RP4-764D2.1, SLK, SLC7A5, NSUN2, C4BPB, UBP1, HS2ST1, FBXL3, BTNL10P, RNF169, SNX16, MTND4P14, EIF4B, LAMA1, AFF4, HIPK1, PTPN11, TMPPE,
TAF5L, TPT1, SMCR8, RABGGTB, CHML, NUFIP2, ETF1, HUWE1, ARFGEF2, USP24, NAA50, ANKRD34C, KTN1, PIK3R4, LRPPRC, ESYT2, LIFR, IPO7, CD55, SGK1, ZNF778, RP11-477E3.2, FAM120A, AGFG1, CNOT1,
UHMK1, SP1, SERBP1, RANBP2, SLC30A1, PRSS56, PIP5K1A, BLTP2, TEX12, FSTL3, RP11-365D9.1, PRKAA1, JAK1, PATL1, MYO1E, TEAD1, CDYL2, AP1G1, BTBD3, PPTC7, CRTC3, PRPF8, DHX9, TRAV12-1, EIF3B,
RPRD2, MED13, SLC38A1, CLTC, HPD, RLIM, MAT2A, BMP2, ROCK2, OR5P2, ECEL1, PURB, GOLPH3, RAD23B, RALGAPB, SLC16A6, RHOB, GYS2, AHCTF1, RPL5P35, NUP153, OTULIN, CAST, SLC27A2, TM4SF1,
KIF13A, ZBED6, MAGEA6, CCT5, TOPBP1, ZNF367, CCDC6, PRKDC, ECPAS, EEIG1, MIB1, NRAS, TWF1, NF1, PDE3A, NUP98, COQ10BP2, ERCC6, TOMM20, TRAPPC10, TNKS2, CERS2, GNA13, ARPP19, PTBP3,
SIRT1, RP11-474L11.5, CGB2, SF1, PIK3CA, NOP9, DDX21, FBXO28, MTA2, KHNYN, GSPT1, FAM168B, LRRC58, UBR4, ZC3H11A, TXNRD1, KDM5C, ZBTB33, LRRC59, HMGN1P28, NUP205, TRAM1, BACE2, PIK3C2B, PABPC4,
UBE3C, OPA1, ARL5A, G3BP2, ENTR1, BTBD1, RP13-1032I1.10, CAPRIN1, JOSD1, AFF1, KRT8P42, WNK1, TCF20, RPL7A, POLA1, TARS1, WDR74, RPL12, PTP4A2, HAPSTR1, GTF3C4, NR1D2, ARCN1, PANK3, MID2,
CLPTM1L, MED13L, ANKRD52, KLF13, TLL1, CANX, ZDHHC5, TM9SF3, CSRNP1, CPSF7, HNRNPU, GNG12, WAPL, GPD2, DDX17, TSSK5P, MYSM1, WDR26, CCNT1, SETD7, EIF4H, TASOR2, KIF5B, USP36, ILRUN,
DIP2B, LONRF3, PER1, BPNT2, HDGF, BEND3P1, RPS4X, GCN1, FBXL14, GDA, TGOLN2, RBM12, CTAG2, EPC2, SCAF8, EIF4G1, ERBIN, LY6K, TNPO1, NCKAP1, ASS1, NR3C2, TAF9P3, EEF2, MCL1,
EIF4G2, PABPC1, STRN, USP25, YME1L1, OSGIN2, HECTD1, MET, CT83, BRD2, ZNF592, PRKAB2, MTRNR2L8, SUPT6H, TMED5, DAG1, GSK3B, PTAR1, PIEZO1, MEX3C, PRKCI, NBPF13P, SERPINA4, UBE2Q1, ADGRG6,
DDX3X, MTFR1, PPP4R3A, PABPC1P7, RAD21, ELK4, PDS5A, ASCC3, RP11-160A9.3, F8A3, PEX5, AP2B1, CSDE1, DEFB122, RHOV, TMOD3, ANAPC1, SFPQ, XPO1, SLC7A6, HTT, WRNIP1, DNHD1, POTEM, KDM2A
